# nortriptyline

Organism: Homo sapiens
Source: DSigDB
Evidence: ChEMBL activity

Targets (3):
- CYP2D6 (cytochrome P450 family 2 subfamily D member 6 (gene/pseudogene)): AC50 15848.9 nM; AC50 6309.57 nM; Potency 15848.9 nM; Potency 3162.3 nM
- TP53 (tumor protein p53): Potency 19952.6 nM
- DRD1 (dopamine receptor D1): Potency 19952.6 nM
